Organism: Mus musculus
Source: Alliance of Genome Resources disease annotations
Evidence codes: IEA electronic annotation

Associated genes (1):
- Six6 (sine oculis-related homeobox 6): implicated via orthology, IEA based on SIX6 (Hsa)

Disease: optic disc anomalies with retinal and/or macular dystrophy
A microphthalmia that has material basis in homozygous mutation in the SIX6 gene on chromosome 14q23.
Identifier: DOID:0080635
Synonyms: COLOBOMATOUS OPTIC DISC-MACULAR ATROPHY-CHORIORETINOPATHY SYNDROME; ODRMD; SIX6-RELATED CONDITION
Parent terms: is a autosomal recessive disease; is a microphthalmia
